ZBTB16 (zinc finger and BTB domain containing 16)
Homo sapiens, ChEA3, ARCHS4 co-expression library

Content: the 300 genes whose expression follows the factor's most closely across public RNA-seq samples

Co-expressed genes (300):
RANP2, OSBPL1A, SAP18P2, SMPD1, NCR1, OBSCN, CMYA5, TACC2, NEB, RYR1, PRKCE, ACACB, SYNPO2, NRAP, MYOM3, CACNA1S, SCN4A, MYO18B, PYGM, LRRC30, MYPN, LRRC2, COQ8A, TTN, TNS1,
PDLIM3, TXLNB, SPEG, XIRP2, RPL37P2, DIP2A, MYOT, SORBS1, RPL3L, FHL1, PDE4DIP, PPP1R3A, DMD, MYOM2, MYBPC1, ABCA9, ABCA6, SRL, FBXO40, DAPK2, RPS26P11, LMOD2, CASQ1, ANKRD23, MYOM1,
MYOZ1, GFOD1, AMPD1, TRIM54, MYBPC2, TMIGD2, TCAP, NT5C1A, MYF6, ALPK3, FKBP5, MYLK2, KLHL31, ATP2A1, RPL17P22, LDB3, JPH2, ACOT11, PLPP7, MYH1, SVIL, ADPRHL1, NOS1, PER1, NBPF10,
KLHL40, MYH2, LRRC59, SEMA6C, RFPL3S, ACTN2, GALNT15, TNS2, AGBL1, SMTNL1, PERM1, ENO3, U2AF2, PPP1R12B, ASB10, STYXL2, FOS, CORO6, KBTBD12, ADSS1, KLHL41, TMEM38A, KLHL38, KCNB1, CLCN1,
TNNI2, TNNC1, PGAM2, TMOD4, PFKFB1, SYNPO, ASB2, BIN1, DEPTOR, USP13, ZNF106, TNNT3, SMTNL2, MSS51, RPL31P49, SSRP1, MYOZ3, TMEM62, HJV, CKMT2, ART3, MYH7, RNLS, MB, MYLK3,
SEC31B, DUSP1, KPNB1, HMCN2, SLN, MYADML2, SMCO1, ADCY2, WTIP, LAMA2, ABRA, TRIM63, STAC3, CHCHD2P6, UCP3, COX6A2, CKM, CCT5, JPT2, TNNT1, APOBEC2, GHR, PDK2, HDGF, MLIP,
SZT2, LMNB2, TNNC2, PGAM1, SYNM, TIGD1, SGCA, GALR1, ACTN3, DHRS7C, STAG3L3, PRKAG3, ABLIM2, HOMER2, HSPD1, MYL1, CCT6A, UNC45B, RILPL1, APH1A, AHCY, MPV17L, STARD9, TRPM8, GTF2IRD2B,
NACC1, ABCA8, MYH7B, CCT3, SLC27A1, RCC2, ROMO1, EEF1A1, ANKRD2, SYNDIG1, CBX3, DES, MYO18A, PDZD7, LRRC39, PRKACB, ALYREF, SYPL2, FAM228B, SYNE1, TARS1, FBP2, TRDN, TMEM182, RBM24,
NOTCH4, FXYD1, UNC80, HNRNPL, CACNG1, CCT4, ZFP36, YBX1, LMNB1, HNRNPAB, FILIP1, BTF3, FHL3, LPP, TTC7B, NCAPD2, ERH, PA2G4, MTA2, ZBP1, GADL1, PLA2G4C, DDX21, PLCD4, PCNT,
FBXO32, DUSP13B, SLC39A7, PPP2R3A, RCC1, DUSP29, PDIA6, F2RL3, VPS13D, KCNJ12, CCT7, SYNPO2L, FITM1, SERBP1, RAN, CCDC144A, JPH1, PLIN5, PHLDB1, PRPF19, ADAMTSL3, CACNB1, CSRP3, PKM, GSTM2,
SAE1, KIFC1, PEAK1, CLIC5, ABCA10, CAPN3, HECTD4, RASA4, FSIP2, KLF9, TLN2, SMPX, PPP1R3C, CCDC125, ADAM32, MYL3, HNRNPF, NPM1, TARS3, UBE2Z, SHISA4, MYORG, KLHL30, RAB35, PRKAA2,
ACTR2, ATP9B, TRAF7, FBXO15, TRIM28, HNRNPKP5, CSE1L, CCT8, STIP1, TRIM72, IPO7, RALGAPA2, HERC1, GARS1, CCDC122, XIRP1, CFAP69, ACLY, LRRC14B, LASP1, PGM5, PFKM, SLC25A4, WDR1, SMYD1
